GO term: post-Golgi vesicle-mediated transport
Species: Gallus gallus
Database: Gene Ontology annotations
Description: The directed movement of substances from the Golgi to other parts of the cell, including organelles and the plasma membrane, mediated by small transport vesicles.
Identifier: GO:0006892
Synonyms: post-Golgi transport
Parent terms: is a Golgi vesicle transport
Child terms with annotated genes: Golgi to plasma membrane transport (41); Golgi to endosome transport (11); Golgi to vacuole transport (21)
Aspect: biological process
Evidence codes: IBA biological aspect of ancestor; IEA electronic annotation

Genes annotated directly (5):
- RABIF (RAB interacting factor): involved in, IBA
- MYO1B (myosin IB): involved in, IEA
- RP2 (RP2 activator of ARL3 GTPase): involved in, IBA
- SORCS1 (sortilin related VPS10 domain containing receptor 1): involved in, IBA
- SORL1 (sortilin related receptor 1): involved in, IBA; IEA

Further genes annotated to more specific terms (69):
AMN, ANK3, ANKFY1, AP1AR, AP1G1, AP1M1, AP2M1, AP3D1, AP3M1, AP3M2, AP3S1, AP3S2, AP4M1, ARFGEF2, BLZF1, C16orf62, CCDC91, CCDC93, COMMD1, CORO7, DOP1B, DOPEY2, EHD3, EPS15, EXOC1,
EXOC2, EXOC4, EXOC6, EXOC6B, EXOC8, GAK, GBF1, GGA1, GGA2, GGA3, GOLGA4, GOLGA7, GOLPH3, GOLPH3L, IGF2R, KLHL20, KRT18, LAMP1, LAPTM5, LLGL1, LLGL2, LOC422308, M6PR, NSF, OPTN,
PHAF1, PREPL, RAB10, RAB11FIP3, RAB14, RAB26, RAB31, RAB34, RABEP1, RBSN, SEC16A, SORT1, SPTBN1, STEAP2, STXBP5L, SYS1, VAMP7, VTI1A, VTI1B
